MAOA (Homo sapiens): relations recorded in MSigDB transcription factor motif sets

MAOA has its expression controlled by ATF2; ATF3; ATF4; CEBPA; CREB1; E4F1; JUN; SP1; VSX1.